Cardiomyopathies, Primary
Homo sapiens, DisGeNET, all sources

UMLS: C0033141
Class: Disease or Syndrome

Score 0.3 or more (69):
- TNF (tumor necrosis factor)
- SOD2 (superoxide dismutase 2)
- TNNI3 (troponin I3, cardiac type)
- ADCY5 (adenylate cyclase 5)
- ADCYAP1 (adenylate cyclase activating polypeptide 1)
- ADORA2A (adenosine A2a receptor)
- PARP1 (poly(ADP-ribose) polymerase 1)
- ADRB2 (adrenoceptor beta 2)
- GRK2 (G protein-coupled receptor kinase 2)
- AGT (angiotensinogen)
- AKT1 (AKT serine/threonine kinase 1)
- APP (amyloid beta precursor protein)
- FAS (Fas cell surface death receptor)
- FASLG (Fas ligand)
- AQP2 (aquaporin 2)
- ATF3 (activating transcription factor 3)
- AVP (arginine vasopressin)
- AVPR2 (arginine vasopressin receptor 2)
- BDKRB2 (bradykinin receptor B2)
- CAT (catalase)
- CBR1 (carbonyl reductase 1)
- CS (citrate synthase)
- MAPK14 (mitogen-activated protein kinase 14)
- CYP2C9 (cytochrome P450 family 2 subfamily C member 9)
- DMD (dystrophin)
- EDN1 (endothelin 1)
- EPO (erythropoietin)
- HGF (hepatocyte growth factor)
- HSPD1 (heat shock protein family D (Hsp60) member 1)
- HSPE1 (heat shock protein family E (Hsp10) member 1)
- IL1A (interleukin 1 alpha)
- IL1B (interleukin 1 beta)
- IL4 (interleukin 4)
- IL6 (interleukin 6)
- ITGB1 (integrin subunit beta 1)
- LDHA (lactate dehydrogenase A)
- LPL (lipoprotein lipase)
- MAPT (microtubule associated protein tau)
- MAP3K5 (mitogen-activated protein kinase kinase kinase 5)
- MT-CO1 (mitochondrially encoded cytochrome c oxidase I)
- MYBPC3 (myosin binding protein C3)
- NDUFS2 (NADH:ubiquinone oxidoreductase core subunit S2)
- NDUFV2 (NADH:ubiquinone oxidoreductase core subunit V2)
- NPPB (natriuretic peptide B)
- OLR1 (oxidized low density lipoprotein receptor 1)
- PDK2 (pyruvate dehydrogenase kinase 2)
- POMC (proopiomelanocortin)
- PPARD (peroxisome proliferator activated receptor delta)
- PPP1R1A (protein phosphatase 1 regulatory inhibitor subunit 1A)
- PRKAA2 (protein kinase AMP-activated catalytic subunit alpha 2)
- PRKCE (protein kinase C epsilon)
- MAPK1 (mitogen-activated protein kinase 1)
- MAPK3 (mitogen-activated protein kinase 3)
- MAPK11 (mitogen-activated protein kinase 11)
- PSEN1 (presenilin 1)
- PTGS2 (prostaglandin-endoperoxide synthase 2)
- SGCB (sarcoglycan beta)
- SGCD (sarcoglycan delta)
- STAT3 (signal transducer and activator of transcription 3)
- THPO (thrombopoietin)
- TLR2 (toll like receptor 2)
- TNNT2 (troponin T2, cardiac type)
- YWHAH (tyrosine 3-monooxygenase/tryptophan 5-monooxygenase activation protein eta)
- MYOT (myotilin)
- SCO2 (synthesis of cytochrome C oxidase 2)
- TMEM70 (transmembrane protein 70)
- RHOJ (ras homolog family member J)
- EPG5 (ectopic P-granules 5 autophagy tethering factor)
- TRIM63 (tripartite motif containing 63)

Score 0.1 to 0.3 (25):
- IFNG (interferon gamma)
- ADAM10 (ADAM metallopeptidase domain 10)
- ATP5F1B (ATP synthase F1 subunit beta)
- CASR (calcium sensing receptor)
- DES (desmin)
- ACSL1 (acyl-CoA synthetase long chain family member 1)
- FKBP1B (FKBP prolyl isomerase 1B)
- GOT1 (glutamic-oxaloacetic transaminase 1)
- UTS2R (urotensin 2 receptor)
- IGF1R (insulin like growth factor 1 receptor)
- ITGA7 (integrin subunit alpha 7)
- LRP1 (LDL receptor related protein 1)
- MIF (macrophage migration inhibitory factor)
- NOS1 (nitric oxide synthase 1)
- NOS3 (nitric oxide synthase 3)
- PDE2A (phosphodiesterase 2A)
- RAD51 (RAD51 recombinase)
- CCL2 (C-C motif chemokine ligand 2)
- TIMP2 (TIMP metallopeptidase inhibitor 2)
- TP53 (tumor protein p53)
- TXN (thioredoxin)
- XDH (xanthine dehydrogenase)
- PPARGC1A (PPARG coactivator 1 alpha)
- UTS2 (urotensin 2)
- HRAS (HRas proto-oncogene, GTPase)

Score below 0.1, mostly text-mined (14):
AGTR1, DSG2, CBLIF, HLA-DRB1, IL18, LAMP2, MEF2C, MYH7, TAFAZZIN, TTR, SMR3B, PTP4A3, CASZ1, XIRP1
